Organism: Homo sapiens
Source: Probes & Drugs

Targets (13):
- PDE4A (phosphodiesterase 4A): biochemical pActivity 9.24
- PDE1A (phosphodiesterase 1A): biochemical pActivity 5.0
- PDE1B (phosphodiesterase 1B): biochemical pActivity 5.0
- PDE7A (phosphodiesterase 7A): cellular pActivity 5.77
- PDE4B (phosphodiesterase 4B): biochemical pActivity 9.24
- PDE5A (phosphodiesterase 5A): biochemical pActivity 6.7
- PDE3B (phosphodiesterase 3B): biochemical pActivity 5.75
- PDE1C (phosphodiesterase 1C): biochemical pActivity 5.0
- PDE4C (phosphodiesterase 4C): biochemical pActivity 9.24
- PDE7B (phosphodiesterase 7B): biochemical pActivity 5.77
- PDE2A (phosphodiesterase 2A): biochemical pActivity 5.89
- PDE3A (phosphodiesterase 3A): biochemical pActivity 5.75
- PDE4D (phosphodiesterase 4D): biochemical pActivity 9.24

Compound: TA-7906
